MED12 (mediator complex subunit 12) (part 4 of 7)
Homo sapiens, GTRD 20.06

Method: at least one ChIP-seq meta-cluster of the factor in the promoter, -1000 to +100 bp from the transcription start site

Bound genes, continued:
SRPK1, DOT1L, HPS6, NCOA7, NDOR1, SLC6A11, AC136188.1, ARL16, TRIM6, ENSG00000233830, TSHR, HMCES, LITATS1, NR2C1, STT3A-AS1, BFSP1, CBR3, AC078962.1, AC145285.6, RPL36A-HNRNPH2, CBFB, AC100871.2, FEM1C, FLI1, HSPBAP1,
EFCAB6-DT, ZFTRAF1, TGM2, SACS, U2AF2, CCDC25, AC068205.2, CLTB, SH3GLB1, RNF181, PAG1, DPH1, SEC62, WLS, DIAPH1-AS1, AC243965.2, MARK2P5, UBE2J1, INTS3, NVL, UQCC3, ALDH3A2, CIB1, LXN, DDIT4,
LINC01730, MFAP4, EDF1, MRPL49, MRPS33, TMEM134, NUDT4, ATG2A, LINC01653, TRAM1L1, CD63, RBM42, SACK1A, BCAS1, BOLA1, ASPN, HECW2, SLC25A33, RFX2-AS1, HOTAIR, AC084871.1, FZD8, ZNF470, AC005523.1, ENSG00000259023,
HSD17B12, TLCD4-RWDD3, NARF, ENSG00000272081, FBXW11, KLHDC10, CALB1, ENSG00000272865, CEP63, LOC105373496, PPFIBP2, HOXD11, ENSG00000279061, LOC105371083, UBXN7, FAS, KLF9, SZRD1, NPAS2, PLXDC1, ZNF550, AC069185.1, RFX5, CNOT11, ENSG00000259424,
FHL1P1, BDNF-AS, ARHGAP10, ENSG00000234219, AP003174.1, ARHGEF10L, AL359878.1, ENSG00000234193, SLC24A1, ENSG00000214347, SUGCT-AS1, FNIP1, KMT2E, KNL1, AQP2, ARID3A, ZFP69B, AC211476.2, LBR, GASK1B, FAM229B, EGLN1, AC034206.1, DNHD1, RBMX2,
STMP1, SNTN, AC100835.1, ENSG00000218676, PLEKHB2, LINC00472, AC020910.5, ABCC9, ENSG00000265257, CDKL3, SNF8, MIR3155A, CD248, CD44, DDX11L17, MINPP1, GNG12-AS1, C1orf54, TK2, PPP4C, NUP160, STX10, ENSG00000278773, C12orf76, LIX1L,
TRAPPC4, ZPLD1, PARP4, ENSG00000245468, SERAC1, SLC7A14, NAGA, PRDM4-AS1, S100A1, NEDD8, LRRIQ1, SMPD2, GPATCH2L, ENSG00000230530, SMG8, VPS41, MPRIP, KLK10, CHCHD6, ZC3H13, CCDC92, VTI1B, MARK2, ARMC10, PITPNM2,
PRPS2, PDIA4, INVS, LINGO1, XG, NDUFS7, ZSCAN9, LINC03235, RBPMS2, NCK1-DT, AC092279.1, TIMM50, ENSG00000260519, NCSTN, KRTAP10-5, MIR4733, SOCS1, LOC100652967, HUS1, FOXO1, RYR3, ENSG00000233547, ENSG00000260274, METTL16, EME2,
RASAL2-AS1, MIR548AW, RPS8, PATZ1, ADH5, TMEM38B, SMARCAD1-DT, HPS3, CINP, RPE65, ENSG00000278050, ELF3, ENSG00000234688, SERPING1, NBPF11, ENSG00000184220, MLLT3, AC019254.2, EFR3A, MIR4776-1, ENSG00000280333, SGTA, GLIS2-AS1, MLX, CENPN,
ENSG00000237380, ENSG00000227073, LINC02823, CAPZA2, SETD1A, EPHA1, RBMXL1, SLF2, NEK4, ATP5F1E, MIR6860, MAGEE1, PRMT9, ADAMTS6, FAM86JP, PKN1, HEXA-AS1, MT2A, LOC613206, AC133540.1, LMAN1, RNU6-952P, B9D2, CLMN, PATL1,
FBXO34-AS1, ENSG00000283201, RPL21P92, APOL2, POLR3G, TRADD, RNF141, TMPOP2, LINC02620, AC087521.3, ENSG00000178882, DCTPP1, ENSG00000224616, LRRC7, CASD1, CT70, UTP20, CCDC86, WNT5A, MRPS15, ENSG00000253618, ENSG00000274500, SCOC, AL049651.2, SNORD52,
TEP1, AC008966.2, AC084030.1, LINC01885, TIMM10B, TTI2, IFT88, TMEM126B, CNOT9, SPCS3, EIF5, RNF6, BRD2, BSDC1, HDAC2, PSMD8, AC093152.1, DNTTIP2, VAT1, ATXN7L2, RNA5SP44, MIR6076, ENSG00000238266, USF1, COL18A1,
ACSM3, AC026691.1, H2AC12, ENSG00000223734, ENSG00000229853, UBA5, MICOS10, LOC101927608, ENSG00000203761, AL731577.2, NRIP3-DT, C1orf105, RF02164, CFAP298, LOC101928965, FTX, ENSG00000255139, SLC12A2-DT, ATXN10, AC091271.1, LINC00208, TOP1, LINC02018, EDEM3, PLS1,
TULP3, OLFM2, AGPAT4, NECAP1, MRAS, CFAP74, AC109492.1, DDX20, RILP, NKX2-5, AC106739.1, AP001172.2, HCFC1, TP53TG3GP, SPATA24, RN7SL606P, MND1, AL008635.1, FKBP1A, ENSG00000258999, DNAH6, RNA5SP281, TBC1D3P7, LUZP1, ENSG00000256056,
BRD9P1, ZNF619, XPC, ELL2, ENSG00000283321, NSG2, MEMO1, TRIM33, LINC01013, TMCO1, PRRC2A, B3GNT5, AL360268.1, LOC127814295, PRPF4, TTC19, ENSG00000258539, PHIP, ASPDH, AC005288.1, hsa-mir-423, KIF5B, PAPOLA, ZNF570, HSPA2,
CTTNBP2, ACTA2, APPBP2, ENSG00000144455, ENSG00000272888, TERF1, FAM111B, IFNGR1, AC026780.1, IL17REL, ENSG00000263293, ENSG00000283352, FITM2, BLOC1S5, ENSG00000269859, CD101, ENSG00000219891, ZNF43, IMMP1L, AP001453.1, RSRP1, ENSG00000268643, TPD52L1, LOC124900346, PHACTR3,
ENSG00000224157, GCAT, ENSG00000225358, GRIA3, ENSG00000283208, ENSG00000230124, HNRNPA2B1, MAN2B1, ENSG00000240579, ACKR3, MDH2, TTC31, SUSD6, CDC5L, SKI, LINC02412, ENSG00000223935, LIMD1, AC079414.3, HNRNPA1P45, ING3, PROSER3, FBXO33, WNT10A, SNHG31,
ABCB10, HYLS1, GAPDH, CLK1, GNPTG, CHURC1-FNTB, ENSG00000204429, MCM8-AS1, LOC105376892, NAIF1, NADK, SLC38A4-AS1, AC010327.5, NECAP2, LPP, CORO7-PAM16, AC100791.2, FCF1, ENSG00000260526, AC015726.1, GNAT1, ITPRIP, ENSG00000225727, LINC01960, COPZ2,
ENSG00000246877, LYAR, CCDC33, AC073896.4, TSC22D3, NIFK, EEF1A1, RTL8C, TLCD1, LY6S-AS1, ENSG00000133961, COL1A1, KMT2C, BNIP3, AC069234.1, PTPRA, DSN1, IWS1, PLBD2, PFKFB4, REL-DT, NKAPP1, TSLIG2, ATF7IP, LDB1,
PIGBOS1, DLX3, ABHD17A, LOC100289230, HAS2-AS1, ENSG00000254010, DAB1, ATP8B2, ENSG00000232917, ENSG00000260342, ARV1, PRADC1, TNFSF9, AP4B1, GRM7, MARS2, ENSG00000263748, HIBCH, HSPB2-C11orf52, WDR11, CRB1, RIIAD1, ENSG00000232296, CP, LINC02530,
PYCR2, PPP2R1A, RAB33B, PARP3, DNAJC12, ENSG00000276535, STEAP2, ENSG00000167774, TEKT1, PIGN, MMP7, H3C8, MIR9-1HG, MIPEPP3, MYSM1, UROD, RPL13P5, FIRRM, CSRP2, ENSG00000263884, GPX8, SERPINB1, DCTN6, ENSG00000256861, UMAD1,
NOC2L, EXT1, AL591845.1, INCENP, ENSG00000272170, PAK3, MIR4505, LINC01091, ERCC1, AC112491.1, B4GALT1, ENSG00000269026, YRDC, PDCD5, ERN1, NPHP3, GMNC, MINDY3, ZIM2, MTERF2, ALPL, CFAP206, DNAJC27-AS1, EIF4H, PUS10,
ENSG00000232412, SERTAD4, ZDHHC14, PRKCE, COX10-DT, PRDM11, AL392046.1, FERMT2, DYRK3, ERLIN1, HYI-AS1, SOCS3-DT, MOB3A, LINC02361, NBDY, AVIL, PKM, KLHL17, PTPN2, DPY19L4, IFT81, WDR11-DT, FUNDC1, BCDIN3D-AS1, PRDM6-AS1,
PRSS23, TEKT3, ZNF14, FBXO46, ROBO3, MTMR10, MCCC2, ZNRF1, MIR595, ALKBH3, ENSG00000230955, ANKRD13B, EOLA2, RN7SL341P, ENSG00000283224, PLGRKT, STK25, FO704657.1, ENSG00000276718, AL138478.1, ENSG00000234872, ACSF3, MOCS2, ZBTB8B, PEX10,
ENSG00000280053, FLJ30679, NDST1, AP3B1, MIR6835, DNER, SLC25A51, MCM3, PPP1R36, CREBL2, AC145207.2, GAS5, MRPL18, RN7SL51P, AC009965.1, CCT5, ABCE1, DIP2A, RABL6, UBL7, DES, OR2I1, ENSG00000268858, POLR2J, PRKD3-DT,
DSTYK, PXT1, CFAP58, EPHA4, MATN3, AC092944.1, METTL1, ECM1, AC092338.1, REV1, HIVEP3, PDIA6, TUFT1, ZNF85, RAC3, ABRAXAS1, MIR3171, KSR1, SMCR8, AGGF1, CCDC121, ISCU, PDCL, LY86, RAD23A,
KHNYN, CCDC12, STARD3, LOC100505942, EIF4G1, DDX25, GSDME, CCDST, IMMP2L, KIF11, GBF1, ITPKC, LRRC42, TPPP3, LINC01780, WHRN, ZNF607, LIN37, XPA, AL390728.6, KIF3A, STIM1, PHTF2, GJA5, SLC71A1,
MZT2B, TTC21B, ENSG00000267140, EBP, SLC16A9, SNORD2, ENSG00000188185, UBA7, LMBR1, PLEC, AL031663.3, ANKUB1, AGRN, ITGB1BP2, SEC11C, RAB32, SNRPB2, NID2, FBP2P1, NLRP4, ENSG00000215483, SNORD3D, FHOD1, ASAP3, POPDC2,
LOC100421775, ZNF543, PNRC1, SGSM2, AP000808.1, PTPRG, METTL17, AC026979.1, PRIMPOL, TICAM2, POLR1A, HMGN4, AC144450.1, PRXL2C, GMDS, ZNF571, EIF3D, ENSG00000254979, AL392086.1, ANKRD37, NUDCD1, INHBA-AS1, EEF2KMT, HEXIM1, PCK1,
ZKSCAN1, RDH14, B4GALNT1, RECQL5, SNX33, PIGG, ENSG00000249967, ATG9B, VPS33B, RPS7, RETSAT, SPOUT1, ENSG00000261635, ZNF266, HID1, HASPIN, ZNF609, ATRX, ENSG00000256632, PHF12, HLA-DMA, SUCLG2, KDM5B, LINC02944, MIR3921,
ENSG00000279673, TIAM1, ENSG00000249679, CENPBD1P, C1QTNF9B, UBE2T, SLC4A1APP2, C11orf24, TTF2, PPP1R17, AQP4-AS1, ANXA2R, RFC3, CRTC3, ENSG00000273179, RN7SL499P, AC074194.1, AAMDC, ISOC2, ENSG00000267385, EME1, ITPRIPL2, PCMTD1, LSMEM1, ENSG00000250622,
KLHL2, AL357514.1, CUL7, SNHG26, ENSG00000218537, TRAPPC12, ZNF805, MYOM1, ENSG00000269009, ENSG00000213888, CNNM3, SLC25A6, AUP1, SEC14L2, ITSN2, LRRC25, MARCHF2, LOC105372253, ENSG00000257906, TPI1P2, MYO3B-AS1, AC016405.1, PSMD10, AC079834.2, GPT2,
CDADC1, SEC61B, ENSG00000233275, ADH7, PDE7B, ENSG00000273154, HADHB, SLC16A6, AP000944.1, SEMA6C, MAP1LC3B, KANK1-AS1, SEPTIN6, ZNF8-DT, CREM, TPM1, ENSG00000225506, ENSG00000254192, ADCK5, ZFP69, SDHAF1, ENSG00000270443, PLPP5, MRI1, SLC22A23,
SYT5, ENSG00000267287, MRPS26, COA8, RPL8P5, DPH6, PCM1, CALML5, ENSG00000224786, MOGS, RNPC3, PEX5L, HAPLN1, CEP128, ALKBH3-AS1, LTBP1, RABL2B, CDC42EP5, REEP4, YWHAQ, RPS3, WIPF2, ENSG00000279140, LINC01347, DNAJB6,
DIP2C, KRT78, PLAAT1, TAF9B, PRDX2, ENSG00000243347, CCNG1, TENT2, IL6ST-DT, MEA1, MASTL, LSM14A, USP38, BUB1, ENSG00000267001, ARL8A, CDC14B, TMEM68, CAMK2B, DLGAP4, TMEM62, DRG1, ATAD2B, L3MBTL1, WNK4,
ENSG00000279946, ENSG00000260608, CEP135, SAR1B, SUGP2, KCNJ15, ENO1-AS1, ZNF790, GALNT15, AC048341.2, PROCR, CDR2L, KBTBD11-AS1, ENSG00000279539, CGN, LOC100420423, LOC100505782, ZNF76, NDUFC2-KCTD14, PRRG3, VIM, NPAS4, TRIP4, ARHGAP20, SS18L2,
TRMT5, PLIN4, SH2D7, PLRG1, WDR35, PPP1R9A, ENSG00000100101, CEACAM20, NUBP1, COL3A1, GSDMD, P3H2-AS1, NQO1, LRCOL1, SEMA4C, FOXA3, ENSG00000258101, RNF214, ADAMTS7P1, DYNC2I2, ZFAND2A, AC009686.1, PKD2L2, MTX1, SF3A2,
TRAM2, PPP2CB, AP002336.2, LINC03050, GARRE1, MGP, ENSG00000257839, NUDCD2, OPTN, TP53I3, FKBP2, HMGN1P8, AC006238.1, SEPTIN9, H1-3, LIME1, ENO1, CASC3, ENSG00000280987, SRSF3, LINC01732, HOXA-AS3, OLAH, MIR3147HG, GDF9,
ABCB8, DUSP28, ENSG00000279495, WRAP53, ENSG00000280254, ENSG00000271779, ENSG00000243766, LINC02055, AL021408.1, ENSG00000186184, ZBTB25, DNAH2, PROSER1, LINC01204, GARS1, CCDC32, AL357054.4, PPP1R35, ZNF548, VPS13A-AS1, RELT, ADAT2, TMEM260, TPCN2, FBXO28,
ENSG00000272853, DIDO1, URI1, ENSG00000258677, AL022313.2, CPNE2, VPS37A, TMEM11, DUSP19, BCAT2, FGF14-IT1, PRCC, ENSG00000271040, RPL10, GRIP2, SLC30A4, PDCD7, AFP, SFTPD, GPR19, LOC107985876, MACF1, PSMG1, PC, ENSG00000231236,
SCAANT1, CWC15, ENSG00000235698, C2CD2L, ANKRD46, PFN1, CCDC28A, AACS, PI4KA, ENSG00000217404, ENSG00000254755, KRT18P53, NCAPG2, MIR133A1HG, AC007001.1, SWAP70, ENSG00000228956, NABP1, ACER3, PRKCA, ENSG00000228721, ENSG00000256420, TMEM37, LOC124907880, MAP3K1,
MACC1-AS1, FSCN1, ENSG00000166848, GPR161, SMC6, PALM2AKAP2-AS1, LINC00886, RSPH1-DT, CSTF3-DT, FHOD3, AC011595.2, KCTD11, JDP2, ZNF433-AS1, MYO5B, ULK4, COL20A1, SAXO6, SESTD1, EPB41L2, TRIM9, MRPS7, GOLGA4-AS1, IL4I1, RNF32,
ENSG00000254455, NXPE2, MAML2, PIP4K2B, LRRC58, ENSG00000228274, SNORD42B, YIPF2, PHF20, GOLGA7, ENSG00000253105, RAB9BP1, ATP13A3, TRCR1, EID1, ERGIC1, CDK20, PPP3CA-DT, HSD17B11, C6orf62, ASAH1, MOSPD3, SELENOH, RB1, MIR4300HG,
REXO5, TEX9, PTMA, PPFIBP1, RPL23A, RBM12B-DT, RPS12, RORA, TIGD4, ITPKB, AL139412.1, PSMB3, ENSG00000277427, COMMD1, BAHCC1, HES4, MCMDC2, HSPA1L, SPRED3, ENSG00000223631, SNX1, LINC00607, C19orf25, LOC105374308, AC104640.1,
RNU6-89P, SLC4A5, SPRY2, NUDT17, H1-5, NUBPL, USP25, RERE, SLC22A17, ENSG00000116957, PRTG, EIF2A, CC2D1B, ENSG00000237361, SLC16A7, IRF9, SNRNP27, AC090115.1, SFXN4, CCDC80, DNAJC5, ZNF367, PART1, ASAP2, MKRN7P,
ACTR3, RPRD1A, ENSG00000237637, ENSG00000270504, GALNT9, CCND3, IRAG1-AS1, GAR1-DT, TAMM41, LOC102723701, RNA5SP321, TMEM229B, PGM5, HMGN1P10, SMIM7, MLLT1, AC104825.1, LOC105375924, PHF13, AC245014.3, SNURF, STYX, CFAP43, ATAD3A, MANEAL,
AC087239.1, HOMER1, RASL10B, MORN1, HDAC8, ENSG00000269038, RN7SL784P, TNRC6C, MEF2D, TMEM127, WDR90, COX6B1P6, PDZD9, STN1, ZNF665, PPM1K, RNU1-42P, C11orf68, ENSG00000279420, CDC20-DT, KMT5C, PEX19, TMEM26, SLC25A1, MIR3651,
LOC124904880, RNVU1-6, TTLL6, ENSG00000258955, ENSG00000271727, PHAX, SATB2, ZNF776, GRHL2, ENSG00000258325, TRMT10C, NT5DC4, TGS1, RAB3A, UBE2W, REEP5, ENSG00000260420, COQ7-DT, IFT27, LYRM2, ARHGAP33, ECI1, RNU5A-1, METTL13, UBN2,
EFNA4-EFNA3, ZNF649, SPAG5, ZNF623, SCFD2-AS1, ESS2, CACNB3, AC112721.1, ENSG00000237436, NSUN5, EPB41L3, ENSG00000267693, ABHD12B, WWC2-AS1, ZNF876P, EXOC6B, USP11, KIF22, ENSG00000240489, PSMD1, ENSG00000228265, RNA5SP444, ENSG00000216331, ZNF215, RESF1,
NHP2, BDKRB1, NGDN, MRPL36, OSBPL3, EI24, CENPS, DUSP8, PUM3, RN7SL832P, GOLPH3, LINC02844, NQO1-AS1, RCAN2-DT, SNORA57, LINC03100, KMT5B, GPR137, DGUOK, ABHD5, TMED2, AC110285.6, CHD2, ENSG00000272933, TPD52L2,
STXBP1, IFT57, AASDH, ENSG00000246334, RRS1-DT, PLEKHA8, PRODHLP, EXOSC7, TLE5, DNAJC18, AL138762.1, ENSG00000268230, FIS1, PABIR2, RPS13P8, SMIM15, SYT1, PCDHB2, CRTC1, FZD1, AL034428.1, APH1B, ZNF287, ENSG00000119812, FAM227B,
PRKAB1-AS1, AC117386.2, ENSG00000279257, METTL14, PMM1, ENSG00000235072, ENSG00000255280, NSDHL, SWI5, ENSG00000279302, ENSG00000262294, ENSG00000234925, CRKL, ENSG00000257345, LOC100288637, ZCCHC8, CCDC117, KCNIP1-OT1, SLC25A25, PSMD12, AC022165.1, DEPP1, VCAM1, AC012150.1, ZBTB2,
TASOR2, EMSY-DT, HOXC10, PRR14, RDM1P5, DNAI3, ENSG00000235166, MIR6871, ATP5MF-PTCD1, LINC01275, XRCC1, UIMC1, ENSG00000230641, ORC3, ANO8, ENSG00000257941, MYO18A, EVA1A, ENSG00000259054, POP4, MIR3120, SFMBT2, CUL2, CAMSAP1, UBE2V2,
ICE2, SENCR, UNC45A, CCL16, RNA5SP486, TTLL1, TMEM234, SYDE1, ITPR1-DT, PKD1, USP31, TBC1D17, AL359915.1, CPEB2, EPS8, PITPNA-AS1, SFI1, SERINC1, AC107072.1, PFDN1, ENSG00000282728, YPEL1, BARD1, PLCD1, SF3B5,
GABARAPL2, AC108134.2, NNAT, TCIRG1, DUSP23, AC022146.2, ASNS, TLE4, FRMD8, CSK, BRF2, AL365181.4, ZNF790-AS1, ENSG00000259467, AC005261.2, AC023794.5, DBI, MRPL57, NUDT2, DHTKD1, TAF3, RPL18, RBM19, CCNB1IP1, ANKRD12,
ENSG00000253428, ENSG00000197815, AK3, AJUBA, MRPL1, ENSG00000215067, EXOSC3, C1orf159, IRX5, STAG2, ZNF492, FCHO2, ACD, DBR1, CAPRIN1, MIR3613, LINC01704, PPP2R2C, ENSG00000262633, ZNF596, BICD1-AS1, AC022034.4, GRB10, ENSG00000267552, TGFB1,
ATP6V0C, AL161640.1, ENSG00000269590, PTPRE, AC078802.1, CLEC16A, TPRN, RABGGTB, ANKS6, RSRC2, COMMD3, ZNF622, ENSG00000223473, ZNF18, AC010536.3, DNAI4, CCDC18, EIPR1, MAP4, DPYS, ENSG00000259788, IGFBP6, DGAT2, DMRT2, DEF8,
TMEM181, SCARB1, GPATCH4, PPM1G, TMEM144, LETMD1, LINC02274, RNF20, TRAJ7, ZNF575, NHEJ1, AC126696.1, ENSG00000253630, POLL, PEX12, KICS2, ENSG00000260565, ZNF284, TRAJ6, RERG-AS1, PIGU, LINC01779, VSIG10L, C1RL, RPL34P18,
ENSG00000276302, ENSG00000248480, AC099329.1, PLCG1-AS1, PRRG4, ABHD17C, GLOD4, AC135050.4, EBF4, AC040914.1, ZC3H14, ETNK2, MYO1B-AS1, ENSG00000248222, LOC101927344, AC116021.1, PROX1-AS1, RN7SL3, TRAJ28, GLT8D1, MIR4999, SLC38A9, PSMC3, ENSG00000279154, DHPS,
ANXA11, ASCC2, SEC23IP, MT-ND2, FRMD4B, FRAT2, AC243547.2, CAPN2, RPL35A, AC010542.2, PDS5B, CELSR1, LINC02540, RRM2, AC106822.1, AC020922.4, RBFOX3, TBC1D10A, LINC00968, SNRPG, LGMN, OBI1, RN7SL1, FICD, ENSG00000230555,
SMG1P5, MSL2, VPS13B, RTEL1, LGR4, GTF2A1-AS1, ERBB2, GTF2H5, NAXD, MREG, ELOC, POR, AKAP19, ENSG00000255198, SIX4, TBC1D3P1-DHX40P1, VPS18, RN7SL4P, ENSG00000237298, ENSG00000235237, CHMP5, PEX11B, ENSG00000237021, XRCC2, ENSG00000283485,
RBM33-DT, ENSG00000271149, ENSG00000249249, ENSG00000272617, ENSG00000249898, LINC01623, ZHX1, SUN1, MRPL30, SECISBP2L, LOC124902923, ADARB1, ATP6AP2, OAT, WDR45B, ENSG00000249773, FLOT1, FRS2, ENSG00000238287, MAD1L1, SETD5, ENSG00000260441, ALMS1, ILKAP, ENSG00000227644,
REEP2, EIF2B2, AL353708.3, LEKR1, ESF1, RPL3, PIR, ENSG00000261884, RN7SKP58, RGS20, KCMF1, AC012508.2, FBLN5, AC009812.1, CCDC13, RGP1, TIMM10, PRKCSH, TM4SF18-AS1, ENSG00000196295, NSL1, ODF1, RWDD1, ENSG00000254699, MIR4696,
RBBP9, SCML1, ENSG00000261227, MYRF, SRRT, PRPSAP2, AC020611.2, SCARB2, FAM168A, HSPA13, FBXL3, MIR4766, BPGM, ARFRP1, COX18, ENSG00000277694, COL9A2, PCAT7, MBNL1-AS1, ENSG00000261067, RPL13A, ENSG00000248925, LINC00028, CXXC5, ENSG00000235790,
ZC3HAV1, ARL6IP4, AANAT, MRPL46, COPS8, IFI16, KIF2C, ZNF134, AHNAK, FAR2-AS1, CERS2, CBX5, TMED5, ZNF277, ITPR2, GPRASP3, AC092800.1, C6orf89, PPP4R1, PIGB, GORAB-AS1, FCSK, MR1, CTDSPL2, ENSG00000240759,
PAIP2, SPACA6, EFCAB13, EEPD1, NMB, AC027279.1, ENSG00000244879, TBPL1, THOP1, ENSG00000256637, DVL2, STOX2, CAPN1-AS1, PRF1, SNAP23, ENSG00000258253, CNTD1, AL592431.2, NIN, ENSG00000250277, TTC39C-AS1, RNU6-2, AC007100.1, CTNS, ENSG00000255007,
SPRR1B, PRKAA1, B4GAT1, PTGR1, SLC22A4, ENSG00000258957, CACNA1C-AS4, APBA1, ENSG00000215154, PDCD11, C1orf56, ZNF225, LOC101927588, ENSG00000282742, EFNA3, DDX52, AP4M1, SLC2A8, PTPN18, VMA12, IGFBP2, MIR3649, TSFM, ZNF558, CCNO-DT,
LOXHD1, DCTN6-DT, MB21D2, CATIP, ARPP19, GRM7-AS3, AJ009632.2, TMEM18, SCN1B, UBE2V1, C1orf74, SERPINB2, ENSG00000269646, SDF2, IGHV3-21, SMIM12, ATPSCKMT, SAMTOR, CCZ1B, CRIP3, WDR33, ZBTB10, ENSG00000279250, HELQ, NSD3,
MRFAP1L1, ENSG00000272400, PTPN11, MIR1206, CLHC1, RPL7AP39, RBSN, IFITM1, AL157392.5, SLC33A2, UGGT1, KLHDC2, CAND2, PRDM4, HSP90B1, ENSG00000255377, ENSG00000254134, N4BP2L2, DGKI, MTDH, RPLP2P1, RDH11, MAP6D1, TTLL11, SRP9,
LOC107983981, RPS6P22, STX7, CENPC, SLC39A13-AS1, WASF3, SLC37A4, VPS26C, GUCD1, ENSG00000269107, TMEM9B, RNU6-643P, ENSG00000279426, STK35, ACSL4, EXD2, RRN3, LINC02757, ZNF34, ENSG00000234678, MAPK14, ZNF724, ENSG00000225880, CSDC2, AC114956.1,
MCM6, IER3IP1, SEPHS1, CCDC181, GPR108, AMZ2, LOC105274304, PARP2, ENSG00000256407, LOC100419679, URB1, UVRAG, PEX13, RPN1, ACVR1, SPTLC2, WTIP, POLR3C, SLC43A2, WASL, EPM2A-DT, APP-DT, NAA50P2, ENSG00000281311, SRP14,
LOC105375115, FABP5P3, MIR7973-2, ENSG00000280331, AMN1-AS1, ZNF10, RN7SKP175, TRAJ19, ENSG00000256128, CSHL1, PRR11, GID8, ENSG00000270607, ERI3, FGD1, VDAC3, SUOX, ENSG00000260148, CLOCK, LINC00964, ENSG00000261832, AC100832.2, C17orf107, AL139035.1, GLI2,
KCNN2, FLJ40288, ENSG00000264668, DCN, DHODH, TINF2, DCTN4, PSME2P2, SLU7, ACP7, HS2ST1, LINC03007, ENSG00000264373, PLSCR4, CCDC9B, FBXL15, LINC03016, FLVCR1, PARM1, RPS17P2, RTF2, SELENOM, RSPO1, LOC102724452, CHD6,
ENSG00000260669, ADAM24P, CABYR, ZNF594, CTDSPL, EIF5A, SMIM14-DT, PAQR8, ENSG00000273341, CHAC2, ENSG00000280041, CNST, GLB1, PIGA, GADD45A, MIX23, CD70, AD000671.3, ZNF146, VWA5A, SLC35G6, CDCP1, AZI2, CSTBP1, RTN4R,
AL162311.3, ZNF768, AC027644.3, FAM43B, LINC02851, WDR91, ARVCF, DENND5A, RNA5SP152, ELMOD3, CCT6B, MAFB, DNM3, RN7SL382P, PLTP, EPCIP-AS1, PGLS-DT, E2F1, TSHZ3, BNIP3P25, RPL21P1, USP54, CPB2-AS1, ENSG00000203546, RHOT2,
BCL7C, GOPC, LOC124906209, TAF5L, UBR1, HTR7P1, SDHAF2, REXO4, EXOSC1, PECAM1, SMG7-AS1, GOLM1, DIP2B, ENSG00000273432, LHFPL6, MRPL33, GPR183, ZNF512, PIK3R4, APBA3, EMC8, SERPINE1, TPK1, ZZEF1, BBS7-DT,
AC092807.3, UBE3A, ZFHX3-AS1, AC011518.1, GTF2A1, PIWIL2, PYGM, FRRS1, SCARNA2, MT-TC, PELI2, SREBF2, ENSG00000276233, USP3, PBX4, LAMA2, CYP24A1, PCMT1, PCYOX1L, ZNF610, SSPOP, TSPAN4, SGSM3, SMARCC1, TMEM198,
NDUFB3, ZNF660, SLC25A53, HACD2, PGAP4, PSEN2, ENSG00000261575, PLXNB1, RIMS2, ADGRG1, AC138360.1, CD55, FANCG, MTX3, RPL9P24, RTL5, CCSER2, CA5BP1, TOR1B, LOC645482, TRIAP1, H4C2, ENSG00000283016, PLEKHS1, SLC39A2,
PTTG1IP, POLR3K, AC005324.5, RNVU1-19, AP004609.1, SNX7, ENSG00000215464, TUBB8P4, VARS2, INTS14, GNAQ, TPR, MSRB3, IFI27, XXYLT1, AC011481.1, AC023509.3, CCNH, PNPLA7, TRIDDENT, F8, VBP1, AC004771.4, LINC01116, REL,
NEMP1, C1QTNF5, NDUFAF1, COL5A1, WDR36, ZDHHC17, RAP2C, FRY, ENSG00000004866, SIRT2, AL161785.3, TPP1, ENSG00000233821, ZSCAN10, RNU7-11P, POLR3B, PSKH1, MAP1LC3A, ENSG00000258212, CCNYL1, DTNB, SLA, WDR5B, APBB2, MT-TL2,
SPATA4, TMEM65, AC011445.2, ENSG00000271500, ZNF718, USP5, ENSG00000258805, IFT172, AC005703.1, MIR4645, MIR6821, UBR4, ENSG00000245526, LIMS2, SNHG29, NDC80, PET117, ENSG00000234261, PDE4B, SHC4, TAF1D, OTUD7A, KIR2DL4, TMEM60, ERCC6L2,
KAT14, MAP3K7, PURG, C21orf58, BSCL2, C11orf58, STAT3, CDH6, KIF23, NAA50, ZBTB4, CD58, ASH1L, FBXO47, CCNE2, CCT4, FMO1, NR4A1AS, LINC01159, ASB2, MRPS35, DSEL-AS1, TNS2-AS1, ZNF234, SPCS2,
SLC44A1, ITFG2, ENSG00000267314, PANDAR, H2BC6, HIST1H3B, HTT-AS, DPT, CSGALNACT1, RBMS1, RNA5SP201, ABTB1, PPIAP76, ENTPD1, ENSG00000263020, ABCA13, C8orf88, CRHR1, CFAP210, RTL9, PAQR4, NID1, MED21, ANXA2, TCP11L2,
ENSG00000206145, SERPINB5, BLTP3B-DT, ZFAND2A-DT, ATP9B, METTL8, FKBP9P1, TBC1D8, MUS81, NSMF, AC104695.4, THAP1, DMTF1, FAM86MP, AC087477.5, ZBTB22, TUBD1, CD22, GAS2L1P2, AGAP2-AS1, SLITRK3, AC084116.2, OSTF1, COL23A1, TRIM41,
NDE1, CLN6, SEPTIN7P9, KAZN, SDHC, ANXA7, ENSG00000228482, LINC00467, PGAM1P13, ACADM, EMG1, TSC22D1-AS1, METTL2B, C2orf92, MRPS27, CEP295, ENSG00000277143, IQCH-AS1, RPS6KA5, ZNF697, AKR1D1, ENSG00000257379, MARVELD1, PPP2R5A, TWSG1-DT,
ETFB, MVD, ANKRD27, ENSG00000236080, AC025442.1, MTHFR, MIR30D, USO1, RNU6-337P, NR2C2, EPHA3, SENP5, HTRA1, NUMBL, ENSG00000275372, GPRC5C, CERCAM, ENSG00000256164, NUP58, HMGB3P22, HGH1, IFT74-AS1, EFNA1, SRSF10, LRR1,
JAK2, FZR1, RN7SL688P, AC132872.1, MSX1, CATSPERB, ABHD16A, EPHA5, ENSG00000278863, KMT2A, FARP2, WDHD1, HMGA2, FBF1, CIRBP, ECHDC2, C2CD3, CCT6P1, UBE2B, ENSG00000264920, LOC124900329, ENSG00000219532, CEMP1, MRPS6, RPL27,
GEMIN4, ENSG00000283156, PRRG2, MAP3K9-DT, TMEM191A, RN7SKP192, AL445190.1, ENSG00000236514, PTPRS, TMCC2, SPARCL1, PCBP2, CEMIP, ENPP3, SERPINI1, MIR6811, CXXC1, AC091917.1, DNM1, ENSG00000250984, PTPRM, TRPM2, AC132872.2, DNMT3B, MPHOSPH10,
AC099508.1, UNC5B, TENT5B, ENSG00000249085, ENSG00000279262, CDKN1B, RPGR, SOCS2, AC010319.3, PRKD1, C2orf69, ELP2, ZNF475, LOC100421173, NDUFS3, GTPBP2, IQGAP2, KRT18P41, SNHG3, BCL6B, ENSG00000259164, CCNG2P1, DOCK1, SHISAL1, ENSG00000227181,
LOXL4, RPS11, MIR4521, PAWR, NEXN, ENSG00000267360, DDB1, GPD2, ITGB1-DT, ENSG00000278754, COASY, ELOVL4, ATG2B, ENSG00000234658, AC012055.1, UXT-AS1, OCLN, MED25, AC010761.2, C2orf68, SPMIP4, SNAI2, CRTAP, PLD1, SLC47A1,
ZNF283, RN7SL535P, CD9, WBP11, RAB30, FAM91A1, RAPGEF1, SNORD12C, TOGARAM1, ENSG00000283367, FXYD6, PSMA6, ENSG00000262352, PSMB5, TRAJ31, TRANK1, NRM, LOC100421343, RN7SL461P, TTC13, AL023693.1, ENSG00000277466, RNU6-1231P, RDH13, AC005009.1,
DNAJC16, ENSG00000248161, ENSG00000200708, PRH1-PRR4, ZDHHC4, RRBP1, RNU6-8, ENSG00000227110, ZNF350, SSBP3, ENSG00000232202, MIR1243, ENSG00000245281, ENSG00000231210, TTC28, AC092675.1, ZNF780B, AL135910.1, MIR5695, AP002770.1, PLOD1, C12orf43, EIF3J, MANCR, AIDA,
NHSL1, DDX23, RRAGC, TNKS2, MIR5188, RAP2A, DZIP1, POLR3GL, ENSG00000246250, DAP3, EFCAB3, RAB1A, SCHIP1, MINDY4, ELMO2, AC010547.2, MRPL28, TBX18-AS1, TRAV31, LINC03084, ZNF286B, ZNF195, SUPT20H, ZFP28-DT, SDK1,
PSMA7, LZTS3, SNRPD1, LOC105369728, TIPRL, AL354956.1, N4BP2L1, DENND5B, VWA7, OGT, B4GAT1-DT, SRGAP1, MSRA, MEG3, ENSG00000269588, BAX, TNFAIP8, MBTD1, METTL25B, ENSG00000269476, LINC00662, MED19, ZNF600, ENSG00000166272, KRT80,
ENSG00000257956, XBP1, ANTXR2, ENSG00000220871, FASTKD2, DNAJA4-DT, ENSG00000266824, AL009050.1, AP001476.1, QPCT, GOLGA4, AL354707.1, ZPR1, PTRHD1, RBM25, TMEM170A, LINC01348, RN7SL111P, GOLGA8B, MANEA-DT, MRPS28, MIR365BHG, CDC42EP3, AL356387.1, Z99774.1,
SCRN1, ZNF670, SNHG10, AC010913.1, AL162231.2, PSMF1, SLC38A2, C19orf84, MARCHF10, TARS1, ICMT, ACTL6A, BBS2, MTG2, Z93241.1, MAPK11, XPNPEP1, MDP1, AL035250.2, USP19, LINC01586, MID1, AC051649.1, OR10AA1P, TMEM205,
NAA60, FAM162A, RPA3, ZNF428, KTN1, LETM1, AC092155.1, RUNX2, TFAP2C, TMEM47, RBM7, AL445237.1, ST6GAL2, CRTC2, PSMA5, MYO5C, AC023137.1, MALRD1, XKR8, CTBP1-AS, WFDC8, RAD51, NFE2L1-DT, SRI, ENSG00000280158,
P4HA1, GPR162, DOP1B, ENSG00000248986, ENSG00000281348, APMAP, ENSG00000265794, SEMA3C, TGIF2, PLEKHA5, SAMD4B, RNF113A, SAFB, CDC42SE2, RPL7AP40, BAZ1B, UTP15, ARSB, LINC02395, EEIG2, GNAI3, CDC73, EGLN2, GLUL, RAB43,
ENSG00000279799, HTR2B, LUCAT1, KLHDC4, SNRPA, HEATR3, THOC1, LRIG2-DT, BMS1P4-AGAP5, CACNA1D, WRN, CEP295NL, PARD3, ACBD4, ESCO2, ENSG00000279699, ENSG00000236711, CRYGN, LRRC14, EIF3I, C2orf76, MIR4512, DNAAF2, ENSG00000186301, H1-10,
TRAPPC2B, PCSK4, ENSG00000277583, AL450344.3, NUP155, CRY1, KLF6, YBX2, ADPRHL1, TNNC2, HELB, SH2B1, ENSG00000275294, MYL6, USP46, ARHGEF12, AL354811.1, KLHL4, FTH1P25, KIF3B, RPLP0, COX6CP14, INHBE, LINC02733, ENSG00000259084,
SYNPR, ENSG00000279689, LEMD3, TBX18, TEFM, MSX2, WBP4, COMMD9, USP27X-DT, CIMAP1B, ENSG00000260483, TPBG, AC067930.1, DRG2, RPL7AP83, CALM3, ENSG00000204060, JMJD7-PLA2G4B, ZNF784, FOXO4, STRA6, AC120024.1, AC009961.1, RPS6KB1, PPP2R2A,
ARPC1A, LOC102724087, AL023881.1, AP5M1, PKP2, MIR193BHG, AC048383.1, CEP192P1, AP002433.1, AC138466.1, RTL8B, FADS1, ENSG00000270177, H2AC20, ILK, AC087623.1, MITD1, DTX4, ENSG00000271430, ARPIN-AP3S2, SPATA1, FLNB, CCDC183, PCID2, LCOR,
UBAC2, TRAM1, ENSG00000256566, ATG3, MAL, ZNF441, HDAC4, MRPL14, VPS72, UBE2R2-AS1, ENSG00000215440, ZNF708, ENSG00000280205, TBX6, SMARCA4, LAMB1, ENSG00000251118, API5, NDUFB9, ENSG00000248458, NLRX1, MAP3K7CL, AC104461.1, LRRC37B, NGFR
